Organism: Mus musculus
Source: Enrichr library MGI Mammalian Phenotype 2017
Set type: genes associated with a phenotype

Genes (24):
- Wwox (WW domain-containing oxidoreductase)
- Adipor2 (adiponectin receptor 2)
- Slc12a6 (solute carrier family 12, member 6)
- Ddit3 (DNA-damage inducible transcript 3)
- Mbd5 (methyl-CpG binding domain protein 5)
- Pappa2 (pappalysin 2)
- Phf2 (PHD finger protein 2)
- Selenbp1 (selenium binding protein 1)
- Mecp2 (methyl CpG binding protein 2)
- Cdkn1b (cyclin dependent kinase inhibitor 1B)
- Kcna1 (potassium voltage-gated channel, shaker-related subfamily, member 1)
- Pten (phosphatase and tensin homolog)
- Pura (purine rich element binding protein A)
- Akt3 (Akt serine/threonine kinase 3)
- Gpr85 (G protein-coupled receptor 85)
- Smarca1 (SNF2 related chromatin remodeling ATPase 1)
- Nbea (neurobeachin)
- Ghr (growth hormone receptor)
- Nfix (nuclear factor I/X)
- Cyp11b1 (cytochrome P450, family 11, subfamily b, polypeptide 1)
- Sgta (small glutamine-rich tetratricopeptide repeat (TPR)-containing, alpha)
- Slc6a4 (solute carrier family 6 (neurotransmitter transporter, serotonin), member 4)
- Klf3 (Kruppel-like transcription factor 3 (basic))
- Cd81 (CD81 antigen)

Gene list: MP:0002176 increased brain weight
